# GEM

Organism: Homo sapiens
Source: miEAA, NPInter mature

microRNAs (19):
- hsa-miR-1256
- hsa-miR-128-3p
- hsa-miR-1282
- hsa-miR-1285-3p
- hsa-miR-27a-3p
- hsa-miR-27b-3p
- hsa-miR-3134
- hsa-miR-3180-3p
- hsa-miR-4265
- hsa-miR-4296
- hsa-miR-431-3p
- hsa-miR-4322
- hsa-miR-513a-3p
- hsa-miR-541-3p
- hsa-miR-582-3p
- hsa-miR-612
- hsa-miR-633
- hsa-miR-654-3p
- hsa-miR-92a-2-5p
